GO0035924 cellular response to vascular endothelial growth factor stimulus
Mus musculus, miEAA, miRWalk GO mature

microRNAs (12):
mmu-miR-150-5p mmu-miR-16-5p mmu-miR-181a-5p mmu-miR-200a-3p mmu-miR-200b-3p mmu-miR-200c-3p mmu-miR-20b-5p mmu-miR-340-5p mmu-miR-34b-5p mmu-miR-429-3p mmu-miR-9-5p mmu-miR-93-5p
